# morbid obesity

Organism: Saccharomyces cerevisiae S288C
Source: Alliance of Genome Resources disease annotations
Evidence codes: IEA electronic annotation

The condition of weighing two, three, or more times the ideal weight, so called because it is associated with many serious and life-threatening disorders. In the BODY MASS INDEX, morbid obesity is defined as having a BMI greater than 40.0 kg/m2.

Associated genes (7):
- HMG1 (hydroxymethylglutaryl-CoA reductase (NADPH) HMG1): marker via orthology, IEA based on HMGCR (Hsa)
- AQY3 (Aqy3p): marker via orthology, IEA based on AQP7 (Hsa)
- HMG2 (hydroxymethylglutaryl-CoA reductase (NADPH) HMG2): marker via orthology, IEA based on HMGCR (Hsa)
- ACS1 (acetate--CoA ligase 1): marker via orthology, IEA based on ACSS2 (Hsa)
- PAH1 (phosphatidate phosphatase PAH1): marker via orthology, IEA based on LPIN1 (Hsa)
- ACS2 (acetate--CoA ligase ACS2): marker via orthology, IEA based on ACSS2 (Hsa)
- FPS1 (Fps1p): marker via orthology, IEA based on AQP7 (Hsa)

Identifier: DOID:11981
Synonyms: morbid obesities; severe obesities; severe obesity
Parent terms: is a obesity
